Charcot-Marie-Tooth disease type 1D
Danio rerio, Alliance of Genome Resources disease annotations

A Charcot-Marie-Tooth disease type 1 that has material basis in mutation in the early growth response gene-2 (EGR2).

Identifier: DOID:0110150
Synonyms: Charcot-Marie-Tooth disease, demyelinating, Type 1D; Charcot-Marie-Tooth Neuropathy, Type 1D; CMT1D; hereditary motor and sensory neuropathy 1D; HMSN 1D; HMSN1D
Parent terms: is a Charcot-Marie-Tooth disease type 1; is a autosomal dominant disease
Evidence codes: IEA electronic annotation

Associated genes (2):
- egr2a (early growth response 2a): implicated via orthology, IEA based on EGR2 (Hsa)
- egr2b (early growth response 2b): implicated via orthology, IEA based on EGR2 (Hsa)
